Organism: Homo sapiens
Source: Enrichr library lncHUB lncRNA Co-Expression
Set type: genes whose expression correlates most with the named gene across public RNA-seq samples
Resource: https://amp.pharm.mssm.edu/lnchub/

Genes (100):
- ADAMTS15 (ADAM metallopeptidase with thrombospondin type 1 motif 15)
- AFF3 (ALF transcription elongation factor 3)
- AGR3 (anterior gradient 3, protein disulphide isomerase family member)
- AGTR1 (angiotensin II receptor type 1)
- AR (androgen receptor)
- AZGP1 (alpha-2-glycoprotein 1, zinc-binding)
- BCL2 (BCL2 apoptosis regulator)
- BMPR1B (bone morphogenetic protein receptor type 1B)
- BZW1 (basic leucine zipper and W2 domains 1)
- C5AR2 (complement C5a receptor 2)
- CARTPT (CART prepropeptide)
- CCDC170 (coiled-coil domain containing 170)
- CERS6 (ceramide synthase 6)
- CLDN25 (claudin 25)
- CLEC3A (C-type lectin domain family 3 member A)
- CLSTN2 (calsyntenin 2)
- COMMD3-BMI1 (COMMD3-BMI1 readthrough)
- COX6C (cytochrome c oxidase subunit 6C)
- CPB1 (carboxypeptidase B1)
- CST5 (cystatin D)
- CT62 (cancer/testis associated 62)
- CYBRD1 (cytochrome b reductase 1)
- CYP2A6 (cytochrome P450 family 2 subfamily A member 6)
- CYP2A7 (cytochrome P450 family 2 subfamily A member 7)
- DACH1 (dachshund family transcription factor 1)
- DCPH1 (damage control phosphatase 1)
- DENND1B (DENN domain containing 1B)
- DNAJC1 (DnaJ heat shock protein family (Hsp40) member C1)
- DNAJC12 (DnaJ heat shock protein family (Hsp40) member C12)
- DUSP4 (dual specificity phosphatase 4)
- ELAPOR1 (endosome-lysosome associated apoptosis and autophagy regulator 1)
- ELOVL5 (ELOVL fatty acid elongase 5)
- ELP2 (elongator acetyltransferase complex subunit 2)
- ENPP5 (ectonucleotide pyrophosphatase/phosphodiesterase family member 5)
- ESR1 (estrogen receptor 1)
- EVL (Enah/Vasp-like)
- FAM241A (family with sequence similarity 241 member A)
- FGF10 (fibroblast growth factor 10)
- FGF14 (fibroblast growth factor 14)
- FOXA1 (forkhead box A1)
- FSIP1 (fibrous sheath interacting protein 1)
- GALNT6 (polypeptide N-acetylgalactosaminyltransferase 6)
- GASK1B (golgi associated kinase 1B)
- GATA3 (GATA binding protein 3)
- GFRA1 (GDNF family receptor alpha 1)
- GPR26 (G protein-coupled receptor 26)
- HCAR1 (hydroxycarboxylic acid receptor 1)
- IL6ST (interleukin 6 cytokine family signal transducer)
- IRX2 (iroquois homeobox 2)
- IRX5 (iroquois homeobox 5)
- ITPRID2 (ITPR interacting domain containing 2)
- KCNE4 (potassium voltage-gated channel subfamily E regulatory subunit 4)
- KCTD3 (potassium channel tetramerization domain containing 3)
- KIAA0040 (KIAA0040)
- KIF16B (kinesin family member 16B)
- LMX1B (LIM homeobox transcription factor 1 beta)
- LRP2 (LDL receptor related protein 2)
- MAGED2 (MAGE family member D2)
- MALRD1 (MAM and LDL receptor class A domain containing 1)
- MED13L (mediator complex subunit 13L)
- MGAT4A (alpha-1,3-mannosyl-glycoprotein 4-beta-N-acetylglucosaminyltransferase A)
- MINDY1 (MINDY lysine 48 deubiquitinase 1)
- MRPS30 (mitochondrial ribosomal protein S30)
- NAT1 (N-acetyltransferase 1)
- NUCB2 (nucleobindin 2)
- OLFM3 (olfactomedin 3)
- P2RY4 (pyrimidinergic receptor P2Y4)
- PBX1 (PBX homeobox 1)
- PI15 (peptidase inhibitor 15)
- PIP (prolactin induced protein)
- PKIB (cAMP-dependent protein kinase inhibitor beta)
- PRKACB (protein kinase cAMP-activated catalytic subunit beta)
- PTP4A2 (protein tyrosine phosphatase 4A2)
- PTPRT (protein tyrosine phosphatase receptor type T)
- RAB30 (RAB30, member RAS oncogene family)
- RABEP1 (rabaptin, RAB GTPase binding effector protein 1)
- RALGPS2 (Ral GEF with PH domain and SH3 binding motif 2)
- RERG (RAS like estrogen regulated growth inhibitor)
- RGS22 (regulator of G protein signaling 22)
- RUNDC1 (RUN domain containing 1)
- SCUBE2 (signal peptide, CUB domain and EGF like domain containing 2)
- SH3BGRL (SH3 domain binding glutamate rich protein like)
- SLC35D4 (solute carrier family 35 member D4)
- SLC39A6 (solute carrier family 39 member 6)
- SLITRK6 (SLIT and NTRK like family member 6)
- SUSD3 (sushi domain containing 3)
- TBC1D9 (TBC1 domain family member 9)
- TLE3 (TLE family member 3, transcriptional corepressor)
- TMEM181 (transmembrane protein 181)
- TMEM25 (transmembrane protein 25)
- TPRG1 (tumor protein p63 regulated 1)
- TRPS1 (transcriptional repressor GATA binding 1)
- TSPAN13 (tetraspanin 13)
- UCP1 (uncoupling protein 1)
- USP14 (ubiquitin specific peptidase 14)
- XBP1 (X-box binding protein 1)
- ZBTB41 (zinc finger and BTB domain containing 41)
- ZNF396 (zinc finger protein 396)
- ZNF552 (zinc finger protein 552)
- ZNF860 (zinc finger protein 860)

Gene set: LINC02224
